Organism: Caenorhabditis elegans
Source: Alliance of Genome Resources curated wild-type expression

Genes expressed here (13):
- ceh-20 (Homeobox protein ceh-20): (Nematoda Life Stage, in situ reporter) PMID:15750187
- cki-1 (Cyclin-dependent kinase inhibitor 1): (Nematoda Life Stage, in situ reporter) PMID:17251264
- ddb-1 (DNA damage-binding protein 1): (Nematoda Life Stage, in situ reporter) PMID:17145765
- ect-2 (Protein ECT2): (Nematoda Life Stage, in situ reporter) PMID:16170304
- eps-8 (SAM domain-containing protein;SH3 domain-containing protein): (Nematoda Life Stage, in situ reporter) PMID:16688213
- lin-12 (lin-12/Notch intracellular domain): (Nematoda Life Stage, in situ reporter) PMID:23305862
- lin-14 (Protein lin-14): (Nematoda Life Stage, immunohistochemistry) PMID:1916265; (Nematoda Life Stage, immunohistochemistry) PMID:2922060
- lin-17 (Frizzled-4): (Nematoda Life Stage, in situ reporter) PMID:8804313; (L3 larva Ce, in situ reporter) PMID:19154732
- lin-31 (Protein lin-31): (Nematoda Life Stage, immunohistochemistry) PMID:9604932
- mab-5 (Homeobox protein mab-5): (Nematoda Life Stage, immunohistochemistry) PMID:8103754
- nhr-25 (Nuclear hormone receptor family member nhr-25): (Nematoda Life Stage, in situ reporter) PMID:15314147
- ref-2 (Zinc finger transcription factor ref-2): (Nematoda Life Stage, immunohistochemistry) PMID:12091304
- sur-2 (Mediator of RNA polymerase II transcription subunit 23): (Nematoda Life Stage, in situ reporter) PMID:7557379

Structure: P10.p
descendent cell of P10, posterior
Identifier: WBbt:0006898
Parent terms: is a post-embryonic cell
